# NuA3a histone acetyltransferase complex

Organism: Schizosaccharomyces pombe
Source: Gene Ontology annotations
Aspect: cellular component
Evidence codes: IBA biological aspect of ancestor

A NuA3 complex that catalyzes the acetylation of Histone H3. In S. cerevisiae, this complex consists of Eaf6p, Nto1p, Sas3p, Taf14p, Yng1p and associates with H3K4me3 using Yng1p.

Genes annotated directly (1):
- mst2 (histone acetyltransferase Mst2): part of, IBA

Identifier: GO:1990467
Parent terms: is a NuA3 histone acetyltransferase complex
